pdcd4
Homo sapiens, Harmonizome dataset GeneRIF Biological Term Annotations

programmed cell death 4 (neoplastic transformation inhibitor). This gene is a tumor suppressor and encodes a protein that binds to the eukaryotic translation initiation factor 4A1 and inhibits its function by preventing RNA binding. Alternative splicing results in multiple transcript variants. [provided by RefSeq, Dec 2010] (NCBI Entrez Gene Database, 27250)

Set type: biological term
Association: gene-biological term associations from literature-supported statements describing functions of genes
Measurement: association by literature curation

Genes (64):
TP53 CDK1 CHGA FAT1 SNAI2 ZNF148 MYC IL10 ANGPT2 EIF4A1 LOX TIMP3 LEF1 MAP4K1 SRSF3 PRKCD GSK3B BCL2 NANOG MIR182 CA2 MSH2 SNAI1 TWIST2 CXCR4
ATG5 MARCKS CXCL12 SPRY1 RPS6KA3 CFLAR TNFSF10 PLAUR PCSK1 CTNNB1 FABP5 MIR155 PTEN BTRC KRAS CD44 FOXO4 JUN AKT1 INPP5D EIF4G1 CASP4 PRMT5 HNRNPC MIR21
MAF MTOR SRRT SP1 SP3 RPS6KB1 PRKCE CDKN1A CDH1 MIR184 PDCD4 KLF6 SCG2 PIK3CG
